mapk15
Danio rerio, FishEnrichr library GO Biological Process 2018

Set type: genes annotated to a Gene Ontology biological process

Genes (53):
alcama apbb2b apex1 bach2a bach2b bmal1b brdt cdx4 ctcf dacha dachb dazl foxd3 gli1 gli3 hmga1a hmga1b hmgb1a hmgb1b hmgb3a hmgb3b ints11 jmjd1ca jmjd1cb mapk13
mef2aa mlf1 mlf2 ncoa2 nfil3 nr1h4 ptf1a rbfox1l roraa runx1 sall3a sall3b sebox si:ch211-69b7 si:ch73-221f6 si:dkeyp-84f3 sox19a sox19b tbx5a tdrd7a tdrd7b wtip yap1 zgc:165514 znf1171
znf280d znf423 znf76
